Term: lymph node
Species: Mus musculus
Database: TISSUES (Jensen lab), knowledge channel; confidence from 1 to 5
Description: Any of the rounded masses of lymphoid tissue that are surrounded by a capsule of connective tissue, are distributed along the lymphatic vessels, and contain numerous lymphocytes which filter the flow of lymph.
Identifier: BTO:0000784
Parent terms: is a lymphoid tissue; is a endocrine gland; part of immune system
Child terms with annotated genes: dendritic cell (55)
Aspect: BrendaTissueOBO

Genes annotated directly: confidence 4, UniProtKB-RC (7):
Clec4a2, Glycam1, Madcam1, Rnf4, Sell, Vcam1, Wrn

Further genes annotated to more specific terms (55):
- Abca5 (ATP-binding cassette, sub-family A member 5)
- Acot9 (acyl-CoA thioesterase 9)
- Adam15 (ADAM metallopeptidase domain 15)
- Aebp2 (AE binding protein 2)
- Agpat5 (1-acylglycerol-3-phosphate O-acyltransferase 5)
- Aldh16a1 (aldehyde dehydrogenase 16 family, member A1)
- Arhgef2 (Rho/Rac guanine nucleotide exchange factor 2)
- Atosb (atos homolog B)
- Atr (ataxia telangiectasia and Rad3 related)
- Bscl2 (BSCL2 lipid droplet biogenesis associated, seipin)
- Ccdc134 (coiled-coil domain containing 134)
- Ccndbp1 (cyclin D-type binding-protein 1)
- Cd300c2 (CD300C molecule 2)
- Cxcl14 (C-X-C motif chemokine ligand 14)
- Fnbp1 (formin binding protein 1)
- Glmp (glycosylated lysosomal membrane protein)
- Got2 (glutamatic-oxaloacetic transaminase 2, mitochondrial)
- Gtpbp1 (GTP binding protein 1)
- Insig2 (insulin induced gene 2)
- Irf2bpl (interferon regulatory factor 2 binding protein-like)
- Itgax (integrin alpha X)
- Kdm5c (lysine demethylase 5C)
- Keap1 (kelch-like ECH-associated protein 1)
- Klf4 (Kruppel-like transcription factor 4 (gut))
- Lmbr1l (limb region 1 like)
- Lmf1 (lipase maturation factor 1)
- Lrrc25 (leucine rich repeat containing 25)
- Miga2 (mitoguardin 2)
- Mknk2 (MAP kinase-interacting serine/threonine kinase 2)
- Mmp12 (matrix metallopeptidase 12)
- Myadm (myeloid-associated differentiation marker)
- N4bp3 (NEDD4 binding protein 3)
- Nenf (neuron derived neurotrophic factor)
- Nufip2 (nuclear FMR1 interacting protein 2)
- Pmaip1 (phorbol-12-myristate-13-acetate-induced protein 1)
- Poglut2 (protein O-glucosyltransferase 2)
- Prpf39 (pre-mRNA processing factor 39)
- Ptpn23 (protein tyrosine phosphatase, non-receptor type 23)
- Rnf216 (ring finger protein 216)
- Scarb1 (scavenger receptor class B, member 1)
- Snx30 (sorting nexin family member 30)
- Spata2l (spermatogenesis associated 2-like)
- Spg21 (SPG21, maspardin)
- Spidr (scaffolding protein involved in DNA repair)
- Sppl2b (signal peptide peptidase like 2B)
- Taf1b (TATA-box binding protein associated factor, RNA polymerase I, B)
- Tmem18 (transmembrane protein 18)
- Tomm40 (translocase of outer mitochondrial membrane 40)
- Ubash3b (ubiquitin associated and SH3 domain containing, B)
- Uvrag (UV radiation resistance associated gene)
- Vasp (vasodilator-stimulated phosphoprotein)
- Vmac (vimentin-type intermediate filament associated coiled-coil protein)
- Wipi1 (WD repeat domain, phosphoinositide interacting 1)
- Zbtb46 (zinc finger and BTB domain containing 46)
- Zfp90 (zinc finger protein 90)
